PPP3CB (Homo sapiens): relations recorded in MSigDB transcription factor motif sets

PPP3CB has its expression controlled by AR; CEBPA; CEBPG; EBF2; EGR1; EGR2; EGR3; ELK1; FOXO4; KAT2B; MEIS1; MYOD1; OR5I1; PBX1; POU2F1; REPIN1; RFX1; RREB1; SMAD3; SMAD4; SP1; TAL1; TCF3; TFAP4; UBP1.
PPP3CB has its expression controlled by ZEB1.